Transcription factor: FOXG1 (forkhead box G1)
Species: Homo sapiens
Database: ChEA3 tissue library, liver
Content: genes co-expressed with the factor in samples of this tissue

Co-expressed genes (300):
CAMKV, PSORS1C2, MTCO2P12, UGT1A5, DRD5P2, TRIM54, SLIT1, NR1I3, RP11-554D15.2, CST5, SFTPD, RP11-552J9.12, SBK2, CTXN3, C11orf86, LRFN2, AC010975.2, RNF157, OR2T34, MYBPC1, GUCA2B, ADGRG2, MEIOB, NEFH, INHA,
ONECUT1, ASPNAT, CSTP1, TMEM248P1, NR0B1, PLAC1, PLA2G3, NWD2, MUC5AC, IGLC1, CTC-339O9.2, NKX2-6, ASIC1, OACYLP, VAX1, RP11-252I13.1, IGKC, OR10Y1P, KISS1, HOXD3, NEFMP1, TEX29, IGHG4, SPAG6, AGTR2,
PNMA5, DDN, IGKV2-28, HMSD, HOXD8, EDN3, CCL18, HOXD11, POLR1G, SPON1, MAGEB1, C16orf89, TTC39A, RP11-690C23.4, NLRP5, CTAG2, RP11-564C4.4, CT55, SNRPD2, HS3ST3A1, YBX1P2, HOXA9, LAG3, TMT1AP1, SAPCD2P1,
IGLC3, DDX43P3, LYPD2, RPSAP62, FAM24B, BRSK2, NRN1, HMGB3P11, RP11-573D15.1, HOXA7, HSD11B2, MXD4, NETO1, RP11-176H8.3, IGLC2, PTPN20CP, GPD1L, IGHG1, SLC29A4P2, NR1I2, MARCHF4, RRAD, AC087499.9, IL31RA, FSTL4,
AOC3, USP2, IGLV2-14, RPL36A, ST6GALNAC4, RP11-319C21.1, HOXD10, HOXD4, DRD5P1, MYH16, CDCP2, LYAR, ARPC4, CYP24A1, GUCY2GP, SLC29A4, RPL36, CAVIN3, GAGE12F, GAGE12G, RPS16, RPL27A, PSMC1P8, IGKV1-16, XAGE1A,
C20orf141, OR7H1P, MIPEPP2, GPAT2, GLIS1, RP11-3K16.1, DPF1, ALDH3B1, AIM2, PDAP1, IGLV2-11, PDCL2, HOXA10, SLC25A6, BEND4, HOXC4, MTND2P21, IGHVII-78-1, PGPEP1L, OR7E106P, SUSD4, PRELID3A, IGHV3-33, HNRNPA3P12, CDC37,
ASNS, AC015922.5, FABP3, IGKV3-11, IL12A, GTPBP4, RP11-702C7.1, UBE2Q2P12, RPS15, OR2AG2, GTF2F1, RP1-130L23.1, MAGEB2, XAGE1B, IGHV3-30, OBP2A, IGKV2D-30, RP11-153F5.3, RPL29, ULBP1, HOXB7, UBA52, RPL41, LMNB2, NAT14,
G6PC3, IMPDH1, PRKCD, NENFP2, FAM197Y8, CXCR3, ARL2, ATP13A4, VSIG1, NPM3, MRPL17, DGKZ, OR10AC1, AC097463.1, IGHV1-2, RP11-701I24.1, GNAS, LIPE, TEX15, RSPO4, PROCR, AC021016.7, FBXO46, CXorf49, CXorf49B,
IGHV3-41, LEFTY1, TOR4A, CYCSP39, DHCR24, RP11-983G14.3, AC012493.1, IGHV1-18, CDT1, ARF3, HAPLN3, OR13C6P, KCTD9P3, RPSAP14, NPW, CTDNEP1, IGHV4-31, RP11-5P18.10, SPANXA1, SPANXA2, LCN1, RBMY2QP, NF1P7, SSBP4, IGHV6-1,
OR7E109P, IGLL5, FAM166AP9, DDX25, EIF4EP5, SLC30A8, LUZP4, SSRP1, SZRD1, PAGE1, HAGHL, IGHV3-37, RPSAP45, GLP1R, ZP4, GALNT12, GALNT14, IGKV2OR22-4, RPSAP74, LPCAT4, GSTA3, NANOGP9, PRKAR1B, PAQR8, MTHFD2,
SHOX2, RP11-613F22.7, HOXB4, SLC10A3, ARHGAP42P2, TTLL6, STMN3, AC002486.3, PPP1R1B, TSPY4, PRTFDC1, AURKB, YBX1P10, RPS8P10, RUVBL1, CD68, HCRT, OR7E19P, FAM197Y6, IGLV3-9, FBL, RP11-158N24.1, MZB1, IFI27L2, RP11-752P2.1,
VEGFC, IGKV5-2, REC8, MYEOV, IGHJ6, LGI3, ERCC1, PNMA1, VENTXP3, IL4I1, IRX5, IGKV1-33, TACC3, LVRN, IGF2BP3, RP11-8H2.1, HOXA5, TMEM158, IQGAP3, HMGN1P18, DUX4L47, SV2A, RPSAP8, AXL, RP11-549A6.1
